# centrosome localization

Organism: Gallus gallus
Source: Gene Ontology annotations
Aspect: biological process
Evidence codes: IBA biological aspect of ancestor; IEA electronic annotation; IMP mutant phenotype

Any process in which a centrosome is transported to, and/or maintained in, a specific location within the cell.

Genes annotated directly (1):
- TALPID3: involved in, IMP PMID:23613203

Genes annotated directly: involved in, IEA (5):
KIF5B, SYNE2, SUN1, SUN2, BICD2

Genes annotated directly: involved in, IBA (4):
- NDE1 (nudE neurodevelopment protein 1)
- DLGAP5 (DLG associated protein)
- NDEL1 (nudE neurodevelopment protein 1 like 1)
- NIN (ninein)

Further genes annotated to more specific terms (6):
- AKAP9 (A-kinase anchoring protein 9)
- CEP83 (centrosomal protein 83)
- DLG1 (discs large MAGUK scaffold protein 1)
- EZR (ezrin)
- SPOUT1 (SPOUT domain containing methyltransferase 1)
- TBCCD1 (TBCC domain containing 1)

Identifier: GO:0051642
Synonyms: centrosome localisation; establishment and maintenance of centrosome localization
Parent terms: is a microtubule organizing center localization
Child terms with annotated genes: establishment of centrosome localization (3); maintenance of centrosome location (3)
